Progressive Neurological Conditions (part 1 of 15)
Homo sapiens, PanelApp Australia gene panels (green: diagnostic grade; amber: borderline; red: low evidence)

Parent terms: is a Neurology and neurodevelopmental disorders

Genes on the panel (2352):
- A4GALT: green, (biallelic; A4GALT-congenital disorder of glycosylation MONDO:0100587) PMID:12823750 PMID:15142124
- AAAS: green, (biallelic; Achalasia-addisonianism-alacrimia syndrome MIM#231550); (biallelic; HMSN; Glucocorticoid deficiency with achalasia) | amber, (biallelic; Achalasia-addisonianism-alacrimia syndrome MIM#231550; complicated hereditary spastic paraplegia) PMID:30381913
- AARS1: green, (monoallelic; Charcot Marie Tooth disease, axonal, type 2N, 613287; HMSN, dHMN/dSMA) PMID:20045102 PMID:22009580; (biallelic; Epileptic encephalopathy, early infantile, 29, MIM#616339) PMID:28493438 PMID:25817015; (biallelic; Epileptic encephalopathy, early infantile, 29, MIM# 616339) PMID:28493438 PMID:25817015
- AARS2: green, (biallelic; Combined oxidative phosphorylation deficiency 8 MIM#614096) PMID:21549344 PMID:25058219; (biallelic; Leukoencephalopathy, progressive, with ovarian failure, 615889); (biallelic; Combined oxidative phosphorylation deficiency 8 MIM#614096; Leukoencephalopathy, progressive, with ovarian failure MIM#615889) PMID:30706699 PMID:27839525 | amber, (biallelic; Combined oxidative phosphorylation deficiency 8, 614096; Leukoencephalopathy progressive with ovarian failure, 615889) PMID:21549344 PMID:25817015
- AASS (aminoadipate-semialdehyde synthase): amber, (biallelic; Hyperlysinemia, MIM# 238700) PMID:23570448
- ABAT: green, (biallelic; GABA-transaminase deficiency, MIM#613163) PMID:10407778 PMID:20052547; (biallelic; mtDNA depletion syndrome (MDS)) PMID:25738457 PMID:27903293; (biallelic; GABA-transaminase deficiency, MIM# 613163) PMID:28411234 PMID:27596361
- ABCA1: green, (biallelic; Tangier Disease (MONDO:0008783; MIM#205400)) PMID:29582519 PMID:4165386
- ABCA2: green, (biallelic; Intellectual developmental disorder with poor growth and with or without seizures or ataxia, 618808) PMID:30237576 PMID:29302074
- ABCB11: green, (biallelic; Cholestasis, progressive familial intrahepatic 2 MIM#601847; disorder of bile acid metabolism) PMID:9806540
- ABCB4: green, (biallelic; Progressive familial intrahepatic cholestasis type 3, MONDO:0011214)
- ABCB7: green, (x-linked; Anaemia, sideroblastic, with ataxia, MIM# 301310) PMID:10196363 PMID:10196363; (x-linked; 301310 Anemia, sideroblastic, with ataxia) PMID:10196363 PMID:30401706
- ABCC6: red, (unknown; Moyamoya disease)
- ABCC9: amber, (biallelic; Intellectual disability and myopathy syndrome, MIM# 619719) PMID:31575858
- ABCD1: green, (x-linked; Adrenomyeloneuropathy, adult (MIM#300100); Adrenomyeloneuropathy, spastic paraparesis, adrenal insufficiency, axonal sensory-motor neuropathy, sphincter disturb) PMID:20301491; (x-linked; Adrenoleukodystrophy MIM# 300100, XLR); (x-linked; adrenoleukodystrophy (MONDO:0018544)) PMID:15811009 PMID:8651290; (x-linked; Adrenoleukodystrophy, MIM#	300100)
- ABCD3: red, (biallelic; Bile acid synthesis defect, congenital, 5 (MIM#616278)) PMID:25168382
- ABHD12: green, (biallelic; Polyneuropathy, hearing loss, ataxia, retinitis pigmentosa, and cataract MIM#612674; disorder of of endocannabinoid metabolism) PMID:20797687; (biallelic; Onset 2nd decade, neuropathy with SNCV, sensory neuronal hearing loss, retinitis pigmentosa, spastic paraplegia, ataxia; Neurodegeneration, childhood-onset, wit); (biallelic; Polyneuropathy, hearing loss, ataxia, retinitis pigmentosa, and cataract MIM#612674)
- ABHD16A: green, (biallelic; Spastic paraplegia 86, autosomal recessive, MIM# 619735; Intellectual Disability) | amber, (biallelic; Spastic paraplegia 86, autosomal recessive, MIM# 619735; seizures)
- ABHD5: green, (biallelic; Chanarin-Dorfman syndrome MIM#275630; neutral lipid storage disease with ichthyosis) PMID:30795549; (biallelic; Dorfman-Chanarin disease MONDO:0010155) PMID:31883530
- ABI2 (abl interactor 2): amber, (monoallelic; Neurodevelopmental disorder, MONDO:0700092, ABI2-related) PMID:40475134
- ACAD9: green, (biallelic; Mitochondrial complex I deficiency due to ACAD9 deficiency 611126) PMID:30025539; (biallelic; Mitochondrial complex I deficiency, nuclear type 20 MIM#611126) PMID:30025539; (biallelic; Mitochondrial complex I deficiency, nuclear type 20, MIM# 611126)
- ACADL: red, (biallelic; Long chain acyl-CoA dehydrogenase deficiency MONDO:0020531) PMID:24591516 PMID:31399326
- ACADM: green, (biallelic; Acyl-CoA dehydrogenase, medium chain, deficiency of, MIM# 201450); (biallelic; Acyl-CoA dehydrogenase, medium chain, deficiency of MIM#201450) PMID:25778941 PMID:1972503; (biallelic; Acyl-CoA dehydrogenase, medium chain, deficiency of 201450; Rhabdomyolysis)
- ACADS: amber, (biallelic; Acyl-CoA dehydrogenase, short-chain, deficiency of, MIM# 201470; MONDO:0008722); (biallelic; Acyl-CoA dehydrogenase, short-chain, deficiency of, MIM# 201470; MONDO:0008722) PMID:25778941 PMID:2808706
- ACADSB: green, (biallelic; 2-methylbutyrylglycinuria MIM#610006) PMID:25778941 PMID:17945527; (biallelic; 2-methylbutyrylglycinuria MIM#610006) PMID:11013134 PMID:17945527
- ACADVL: green, (biallelic; VLCAD deficiency, MIM# 201475); (biallelic; VLCAD deficiency MIM#201475) PMID:25778941 PMID:8845838; (biallelic; VLCAD deficiency 201475) PMID:9546340 PMID:24263034 | amber, (biallelic; VLCAD deficiency	201475) PMID:32558070
- ACAT1: green, (biallelic; Alpha-methylacetoacetic aciduria, MIM#203750; Deficiency of acetyl-CoA acetyltransferase) PMID:17236799 PMID:1715688; (biallelic; Alpha-methylacetoacetic aciduria	MIM#203750) PMID:31268215 PMID:25778941
- ACBD5: green, (biallelic; Retinal dystrophy with leukodystrophy (MIM#618863)) PMID:27799409 PMID:23105016; (biallelic; Progressive leukodystrophy; syndromic cleft palate) PMID:23105016 PMID:27799409 | amber, (biallelic; Leukodystrophy; syndromic cleft palate) PMID:27799409 PMID:23105016
- ACBD6: green, (biallelic; Neurodevelopmental disorder with progressive movement abnormalities, MIM# 620785) PMID:37951597
- ACE: red, ({Stroke, hemorrhagic})
- ACER3: green, (biallelic; Leukodystrophy, progressive, early childhood-onset, OMIM:617762) PMID:32816236 PMID:26792856
- ACO2: green, (both monoallelic and biallelic (but biallelic mutations cause a more severe disease form); Infantile cerebellar-retinal degeneration, MIM#614559; Optic atrophy 9, MIM# 616289) PMID:22405087 PMID:25351951; (biallelic; Infantile cerebellar-retinal degeneration, MIM#614559)
- ACOX1: green, (monoallelic; Mitchell syndrome, MIM# 618960) PMID:32169171; (both monoallelic and biallelic; Peroxisomal acyl-CoA oxidase deficiency, MIM# 264470; Mitchell syndrome, MIM# 618960) PMID:32169171 PMID:17458872; (both monoallelic and biallelic; Peroxisomal acyl-CoA oxidase deficiency, MIM# 264470; Mitchell syndrome, MIM# 618960); (biallelic; Peroxisomal acyl-CoA oxidase deficiency, MIM# 264470) | red, (biallelic; Pseudoneonatal adrenoleukodystrophy) PMID:18536048
- ACOX2 (acyl-CoA oxidase 2): green, (biallelic; Bile acid synthesis defect, congenital, 6, 617308) PMID:27647924 PMID:27884763
- ACP5: green, (biallelic; Spondyloenchondrodysplasia with immune dysregulation, MIM# 607944) PMID:21217755 PMID:21217752
- ACSF3: amber, (biallelic; Combined malonic and methylmalonic aciduria MIM#614265) PMID:21841779 PMID:30740739
- ACSL5 (acyl-CoA synthetase long chain family member 5): red, (biallelic; Diarrhoea 13, MIM# 	620357)
- ACTA1 (actin alpha 1, skeletal muscle): green, (monoallelic; Myopathy, scapulohumeroperoneal	616852) PMID:28606400 PMID:25938801
- ACTA2: green, (monoallelic; Multisystemic smooth muscle dysfunction syndrome,613834; Aortic aneurysm familial thoracic 6,611788); (monoallelic; multisystemic smooth muscle dysfunction syndrome MONDO:0013452) PMID:29300374
- ACTB: green, (monoallelic; Baraitser-Winter syndrome 1 243310 Thrombocytopenia 8, with dysmorphic features and developmental delay, MIM# 620475); (monoallelic; Baraitser-Winter syndrome 1, 243310; Dystonia, juvenile-onset, 607371) PMID:29788902 PMID:28487785
- ACTG1: green, (monoallelic; Baraitser-Winter syndrome 2, MIM#	614583) PMID:22366783 PMID:25052316
- ACTL6B: green, (both monoallelic and biallelic; Epileptic encephalopathy, early infantile, 76, MIM#	618468; Intellectual developmental disorder with severe speech and ambulation defects, MIM#	618470) PMID:31134736 PMID:31031012
- ACTN2: green, (monoallelic; Myopathy, distal, 6, adult onset MIM#618655; ACTN2-related cardiac and skeletal myopathy, MONDO:0700349) PMID:30900782 PMID:34170073
- ACVR1: green, (monoallelic; Fibrodysplasia ossificans progressiva, MIM# 135100) PMID:27565519
- ACVRL1: green, (monoallelic; Telangiectasia, hereditary hemorrhagic, type 2  600376)
- ACY1: green, (biallelic; Aminoacylase 1 deficiency MIM#609924; disorder of amino acid metabolism) PMID:16465618 PMID:17562838; (biallelic; Aminoacylase 1 deficiency, MIM# 609924)
- ADA: green, (biallelic; Adenosine deaminase deficiency, partial MIM#102700; Severe combined immunodeficiency due to ADA deficiency MIM#102700) PMID:3475710 PMID:3684597
- ADA2: amber, (biallelic; Sneddon syndrome  182410; Polyarteritis nodosa)
- ADAM22: green, (biallelic; Developmental and epileptic encephalopathy 61 (MIM#617933)) PMID:27066583 PMID:30237576
- ADAM23: amber, (biallelic; Neonatal-onset developmental and epileptic encephalopathy, MONDO:0100455, ADAM23-related)
- ADAR: green, (biallelic; Aicardi-Goutieres syndrome 6; neuroinflammatory disorder with cerebral calcification); (both monoallelic and biallelic; Aicardi-Goutieres syndrome 6, MIM# 615010; Dyschromatosis symmetrica hereditaria, MIM# 127400); (biallelic; Aicardi-Goutieres syndrome 6, 615010 autosomal recessive); (biallelic; dystonia; Aicardi-Goutieres syndrome 6, 615010); 2 more
- ADARB1: green, (biallelic; Neurodevelopmental disorder with hypotonia, microcephaly, and seizures, 618862; Intellectual disability) PMID:32220291 PMID:32719099
- ADAT3: amber, (biallelic; Mental retardation autosomal recessive 36, 615286) PMID:26842963 PMID:23620220
- ADCY5: green, (both monoallelic and biallelic; Dyskinesia, familial, with facial myokymia, MIM# 606703; MONDO:0011707) PMID:22782511 PMID:24700542 | red, (both monoallelic and biallelic; Dyskinesia with orofacial involvement MIM#606703) PMID:33564903
- ADGRG1 (adhesion G protein-coupled receptor G1): green, (biallelic; Polymicrogyria, Frontoparietal, 606854; Polymicrogyria, perisylvian type, 615752); (biallelic; Polymicrogyria, bilateral frontoparietal, MIM#606854) PMID:16240336 PMID:33299078 | red, (bilateral frontoparietal polymicrogyria MONDO:0011738)
- ADGRL1: amber, (monoallelic; Developmental delay, behavioral abnormalities, and neuropsychiatric disorders, MIM# 620065)
- ADGRV1: green, (both monoallelic and biallelic; Epilepsy, MONDO:0005027, ADGRV1-related) PMID:29266188 PMID:29261713
- ADNP: green, (monoallelic; Helsmoortel-van der Aa syndrome MIM#615873)
- ADPRS: green, (biallelic; Neurodegeneration, childhood-onset, stress-induced with variable ataxia and seizures, 618170) PMID:30100084 PMID:30401461; (biallelic; Neurodegeneration, childhood-onset, stress-induced, with variable ataxia and seizures (MIM#618170)) PMID:30100084 PMID:30401461
- ADRA2B: red, (unknown; Cortical myoclonus and epilepsy) PMID:31664034 PMID:24114805
- ADSL: green, (biallelic; Adenylosuccinase deficiency MIM#103050; disorder of purine metabolism) PMID:1302001 PMID:22180458; (biallelic; Adenylosuccinase deficiency MIM#103050) PMID:1302001 PMID:22180458
- ADSS1: green, (biallelic; adenylosuccinate synthetase-like 1-related distal myopathy MONDO:0018834) PMID:26506222 PMID:28268051
- AFDN: red, (unknown; Epilepsy, MONDO:0015653)
- AFF3: green, (monoallelic; KINSSHIP syndrome, MIM# 619297; Intellectual disability) PMID:31388108 PMID:33961779
- AFG2A: green, (biallelic; Epilepsy, hearing loss, and mental retardation syndrome, MIM# 616577) PMID:27246907 PMID:29343804; (biallelic; Epilepsy, hearing loss, and mental retardation syndrome MIM#616577) PMID:30009132 PMID:29343804
- AFG2B: green, (biallelic; Neurodevelopmental disorder with hearing loss and spasticity, MIM# 619616) PMID:34626583
- AFG3L2: green, (biallelic; Spastic ataxia 5, autosomal recessive, MIM# 614487; Spinocerebellar ataxia 28, MIM# 610246) PMID:22022284 PMID:20208537; (both monoallelic and biallelic; Spastic ataxia 5, autosomal recessive (MIM#614487); Spinocerebellar ataxia 28 (MIM#610246)) PMID:29181157 PMID:26539208; (both monoallelic and biallelic; Spastic ataxia 5, autosomal recessive MIM#614487; Spinocerebellar ataxia 28 MIM#610246) PMID:20725928; (biallelic; Spastic ataxia 5, autosomal recessive, MIM# 614487, MONDO:0013776; Early-onset spastic paraplegia, later myoclonic epilepsy, sensory-motor axonal neuropathy, at) PMID:22022284 PMID:25401298 | amber, (both monoallelic and biallelic; Spastic ataxia 5, autosomal recessive MIM#614487; Early-onset dystonia) PMID:22964162 PMID:16541453; (monoallelic; Spinocerebellar ataxia 28, MIM# 610246; optic atrophy) PMID:30252181 PMID:36110148 | red, (both monoallelic and biallelic; Spastic ataxia 5, autosomal recessive, MIM# 614487; Spinocerebellar ataxia 28, MIM# 610246) PMID:32237276; (both monoallelic and biallelic; Spastic ataxia 5, autosomal recessive MIM#614487; Spinocerebellar ataxia 28 MIM#610246) PMID:25401298 PMID:22022284
- AGA: green, (biallelic; Aspartylglucosaminuria, MIM# 208400) PMID:8333236; (biallelic; Aspartylglucosaminuria, MIM# 208400; MONDO:0008830) PMID:1703489 PMID:1904874
- AGK: green, (biallelic; Sengers Syndrome (MIM#212350; MONDO:0008922)) PMID:22284826; (biallelic; Sengers syndrome, MIM#212350; Cataract 38 MIM#614691) PMID:22415731 PMID:25208612
- AGL (amylo-alpha-1,6-glucosidase and 4-alpha-glucanotransferase): green, (biallelic; Glycogen storage disease IIIa and IIIb, MIM# 232400); (biallelic; Glycogen storage disease IIIa 232400; Glycogen storage disease IIIb 232400) PMID:20301788
- AGMO: green, (biallelic; Neurodevelopmental disorder, MONDO:0700092, AGMO-related) PMID:31555905 PMID:27000257
- AGO1: green, (monoallelic; Neurodevelopmental disorder with language delay and behavioral abnormalities, with or without seizures, MIM# 620292) PMID:35060114 PMID:30213762
- AGO3 (argonaute RISC catalytic component 3): red, (monoallelic; Intellectual disability) PMID:25271087
- AGPS: green, (unknown)
- AGTPBP1: green, (biallelic; Neurodegeneration, childhood-onset, with cerebellar atrophy, MONDO:0032650)
- AGXT: green, (biallelic; Hyperoxaluria, primary, type 1, MIM#259900); (unknown)
- AHCY: green, (biallelic; Hypermethioninemia with deficiency of S-adenosylhomocysteine hydrolase MIM#613752) PMID:28779239 PMID:15024124; (biallelic; Hypermethioninemia with deficiency of S-adenosylhomocysteine hydrolase MIM#613752; disorder of methionine metabolism) PMID:28779239 PMID:26095522
- AHI1: green, (biallelic; Joubert syndrome 3) PMID:25616960
- AIFM1: green, (x-linked; Spondyloepimetaphyseal dysplasia, X-linked, with hypomyelinating leukodystrophy, MIM# 300232) PMID:28842795 PMID:27102849; (x-linked; Combined oxidative phosphorylation deficiency 6; Cowchock syndrome) PMID:3856385 PMID:22019070; (x-linked; Combined oxidative phosphorylation deficiency 6, 300816; Cowchock syndrome, 310490); (x-linked; Combined oxidative phosphorylation deficiency 6 (COXPD6) (MIM#300816); Encephalamyopathy, Mitochondrial, X-Linked) PMID:20362274 PMID:22019070 | red, (unknown)
- AIMP1: green, (biallelic; Leukodystrophy, hypomyelinating, 3, MIM#260600) PMID:21092922 PMID:24958424; (biallelic; Leukodystrophy, hypomyelinating, 3, MIM# 260600) PMID:21092922 PMID:24958424; (biallelic; Leukodystrophy, hypomyelinating, 3 260600)
- AIMP2: red, (biallelic; Leukodystrophy, hypomyelinating, 17 618006) PMID:29215095
- AIRIM: green, (biallelic; Neurodevelopmental disorder, MONDO:0700092, C1orf109-related) PMID:40760247
- AJAP1: green, (monoallelic; neurodevelopmental disorder, MONDO:0700092, AJAP1-related) PMID:38985877
- AKR1D1: green, (biallelic; Bile acid synthesis defect, congenital, 2 MIM#235555; disorder of bile acid metabolism) PMID:12970144 PMID:20522910
- AKT1: green, (other; Proteus syndrome, somatic, MIM# 176920) PMID:21793738
- AKT3: green, (monoallelic; Megalencephaly-polymicrogyria-polydactyly-hydrocephalus syndrome 2 MIM#615937) PMID:22729224
- ALAS2: green, (x-linked; 300752 Protoporphyria, erythropoietic, X-linked; Sideroblastic anaemia - increased serum ferritin) PMID:24003969 PMID:30401706
- ALDH18A1: green, (both monoallelic and biallelic; Spastic paraplegia 9B, autosomal recessive, MIM#	616586; Spastic paraplegia 9A, autosomal dominant, MIM# 601162) PMID:26026163 PMID:29915212; (both monoallelic and biallelic; Cutis laxa, autosomal recessive, type IIIA MIM#219150; Spastic paraplegia 9A, autosomal dominant MIM#601162) PMID:32221810 PMID:11092761; (monoallelic; Adolescent-onset and adult-onset spastic paraplegia, dysarthria and motor neuronopathy, cataracts, skeletal abnormalities)
- ALDH3A2: green, (biallelic; Sjogren-Larsson syndrome MIM#270200; disorder of lipid metabolism) PMID:8528251 PMID:31273323; (biallelic; Sjogren-Larsson syndrome, MIM# 270200); (biallelic; Sj gren-Larsson syndrome); (biallelic; Sjogren-Larsson syndrome, MIM#	270200)
- ALDH4A1: green, (biallelic; Hyperprolinemia, type II MIM#239510; disorders of ornithine or proline metabolism) PMID:9700195 PMID:31884946; (biallelic; Hyperprolinaemia, type II, MIM#239510)
- ALDH5A1: green, (biallelic; Succinic semialdehyde dehydrogenase deficiency MIM#271980; disorder of neurotransmitter metabolism) PMID:9683595 PMID:14635103; (biallelic; Succinic semialdehyde dehydrogenase deficiency, MIM# 271980) PMID:9683595 PMID:14635103; (biallelic; Succinic semialdehyde dehydrogenase deficiency, MIM# 271980) PMID:14635103
- ALDH6A1: green, (biallelic; Methylmalonate semialdehyde dehydrogenase deficiency MIM#614105; disorder of valine and pyrimidine metabolism) PMID:32151545 PMID:10947204
- ALDH7A1: green, (biallelic; Epilepsy, pyridoxine-dependent, MIM# 266100) PMID:33200442; (biallelic; Epilepsy, pyridoxine-dependent MM#266100; disorder of lysine metabolism) PMID:16491085 PMID:17068770; (biallelic; Epilepsy, pyridoxine-dependent, MIM# 266100)
- ALDOA: green, (biallelic; Glycogen storage disease XII 611881) PMID:8598869 PMID:25392908; (biallelic; Glycogen storage disease XII , MIM#611881) PMID:7331996 PMID:8598869
- ALDOB: green, (biallelic; Fructose intolerance, hereditary, MIM# 229600) | red, (biallelic; Fructose intolerance, hereditary, MIM# 229600)
- ALG1: green, (biallelic; Congenital disorder of glycosylation, type Ik, MIM# 608540) PMID:26931382; (biallelic; Congenital disorder of glycosylation, type Ik	608540) PMID:26931382
- ALG10: red, (biallelic; Congenital disorder of glycosylation, MONDO:0015286, ALG10-related) PMID:33798445
- ALG11: green, (biallelic; Congenital disorder of glycosylation, type Ip, MIM#	613661) PMID:30676690; (biallelic; Congenital disorder of glycosylation, type Ip, MIM# 613661) PMID:30676690
- ALG12: green, (biallelic; Congenital disorder of glycosylation, type Ig	607143) PMID:31481313 | red, (biallelic; CONGENITAL DISORDER OF GLYCOSYLATION, TYPE Ig; OMIM: 607144)
- ALG13: green, (x-linked; Congenital disorder of glycosylation, type Is (MIM# 300884)) PMID:22492991 PMID:28887793; (x-linked; Congenital disorder of glycosylation, type Is (MIM# 300884)) PMID:23033978 PMID:23934111
- ALG14: green, (biallelic; Myasthenic syndrome, congenital, 15, without tubular aggregates 616227; Intellectual developmental disorder with epilepsy, behavioral abnormalities, and coarse ); (biallelic; intellectual developmental disorder with epilepsy, behavioral abnormalities, and coarse facies (IDDEBF), MIM#619031; Myopathy, epilepsy, and progressive cerebra)
- ALG2: green, (biallelic; Congenital disorder of glycosylation, type Ii (MIM# 607906)) PMID:12684507 PMID:23404334; (biallelic; Myasthenic syndrome, congenital, 14, with tubular aggregates, MIM# 616228; Congenital disorder of glycosylation, type Ii, MIM# 607906) PMID:28733338
- ALG3: green, (biallelic; Congenital disorder of glycosylation, type Id, MIM# 601110) PMID:31067009
- ALG6: green, (biallelic; Congenital disorder of glycosylation, type Ic (MIM#603147)) PMID:10914684 PMID:27498540
- ALG8: green, (biallelic; Congenital disorder of glycosylation, type Ih, MIM# 608104) PMID:26066342 PMID:35716054; (biallelic; Congenital disorder of glycosylation, type Ih, MIM# 608104) PMID:26066342
- ALG9: green, (biallelic; Congenital disorder of glycosylation, type Il, MIM#608776; Gillessen-Kaesbach-Nishimura syndrome, MIM# 263210) PMID:28932688 PMID:25966638; (biallelic; Congenital disorder of glycosylation, type Il, MIM#608776) PMID:28932688
- ALK: amber, (monoallelic; Spastic-dystonic diplegia)
- ALKBH8: green, (biallelic; Intellectual developmental disorder, autosomal recessive 71, MIM#	618504) PMID:31079898
- ALPK1: green, (monoallelic; ROSAH syndrome, MIM#	614979)
- ALPL: green, (both monoallelic and biallelic; Hypophosphatasia; disorder of bone metabolism) PMID:3174660 PMID:1409720; (both monoallelic and biallelic; Hypophosphatasia, adult 146300 (AD, AR); Hypophosphatasia, childhood 241510 AR) PMID:19500388 PMID:23688511 | red, (both monoallelic and biallelic; Hypophosphatasia); (both monoallelic and biallelic (but biallelic mutations cause a more severe disease form); Hypophosphatasia, adult, MIM# 146300; Osteomalacia)
- ALS2: green, (biallelic; ALS2-related motor neuron disease, MONDO:0100227) | red, (unknown)
- ALX4: red, (monoallelic; Parietal foramina 2, MIM#	609597) PMID:33269135
- AMACR: green, (biallelic; Alpha-methylacyl-CoA racemase deficiency, MIM# 614307) PMID:35428665 PMID:21576695; (unknown); (biallelic; Alpha-methylacyl-CoA racemase deficiency (MIM#614307); Retinopathy, myelopathy, axonal or SNCV neuropathy, elevated phytanic and pristanic acids) PMID:36108118 PMID:10655068; (biallelic; Bile acid synthesis defect, congenital, 4, MIM# 214950; Alpha-methylacyl-CoA racemase deficiency, MIM# 614307) PMID:35641312 PMID:35428665 | red, (biallelic; rhabdomyolysis) PMID:20921516
- AMFR: green, (biallelic; Spastic paraplegia 89, autosomal recessive, MIM# 620379) PMID:37119330
- AMPD1: red, (biallelic; Myopathy due to myoadenylate deaminase deficiency 615511; Rhabdomyolysis)
- AMPD2: green, (biallelic; Pontocerebellar hypoplasia, type 9, MIM#615809) PMID:23911318 PMID:27066553 | red, (biallelic; Global developmental delay, spasticity, seizures, dysmorphic facies, axonal neuropathy, agenesis of the corpus callosum and cerebellar hypoplasia on MRI) PMID:27066553; (biallelic; Pontocerebellar hypoplasia, type 9, 615809); (biallelic; Spastic paraplegia 63 MIM#615686) PMID:24482476 PMID:30089829
- AMT: green, (biallelic; Glycine encephalopathy MIM#605899; disorder of glycine metabolism) PMID:8188235 PMID:10873393
- ANG: amber, (monoallelic; Amyotrophic Lateral Sclerosis 9 (MONDO: 0012753; MIM#611895)) PMID:17886298 PMID:16501576 | red, (unknown; Parkinson disease MONDO:0005180) PMID:33875291 PMID:25386690; (unknown)
- ANGPTL6: green, (monoallelic; Cerebral aneurysm) PMID:29304371 PMID:33106390
- ANK2: green, (monoallelic; Complex neurodevelopmental disorder, MONDO:0100038, ANK2-related)
- ANKRD11: green, (monoallelic; KBG syndrome, MIM#148050) PMID:29565525 PMID:30182498
- ANKRD17: green, (monoallelic; Chopra-Amiel-Gordan syndrome, MIM# 619504; Intellectual disability) PMID:33909992
- ANO1 (anoctamin 1): amber, (monoallelic; Moyamoya disease 7, MIM# 620687)
- ANO10: green, (biallelic; Spinocerebellar ataxia, autosomal recessive 10 MIM#613728)
- ANO3: green, (monoallelic; Dystonia 24, 615034; familial form of cranio-cervical dystonia) PMID:33388357
- ANO4: green, (monoallelic; neurodevelopmental disorder MONDO:0700092, ANO4-related) PMID:38744284
- ANO5: green, (biallelic; Miyoshi muscular dystrophy 3 613319; Muscular dystrophy, limb-girdle, type 2L 611307) PMID:23193613; (biallelic; Muscular dystrophy, limb-girdle, type 2L, 611307; Miyoshi muscular dystrophy 3, 613319) PMID:20096397 PMID:32399949
- ANTXR1: red, (biallelic; GAPO syndrome MONDO:0009263) PMID:24664815
- ANXA11: green, (monoallelic; amyotrophic lateral sclerosis type 23 MONDO:0027694) PMID:36458208 PMID:39755715; (monoallelic; Amytrophic lateral sclerosis 23 MIM#617839) PMID:28469040 PMID:29845112 | amber, (monoallelic; Inclusion body myopathy and brain white matter abnormalities, MIM# 619733) PMID:34048612
- AOPEP: green, (biallelic; Dystonia 31, MIM#	619565) PMID:34596301; (biallelic; Dystonia 31, MIM# 619565; Childhood/Adolescence onset generalised dystonia)
- AP1G1: green, (both monoallelic and biallelic; Usmani-Riazuddin syndrome, autosomal dominant, MIM# 619467; Usmani-Riazuddin syndrome, autosomal recessive, MIM# 619548) PMID:34102099
- AP1S1: green, (biallelic; MEDNIK Syndrome (MONDO:0012251, MIM#609313); Congenital-onset, Mental retardation, Enteropathy (severe congenital diarrhoea), Deafness, sensory-motor Neuropathy) PMID:30244301 PMID:23423674; (biallelic; MEDNIK syndrome MONDO:0012251; Disorders of copper metabolism) PMID:31399000
- AP1S2: green, (x-linked; Pettigrew syndrome, MIM# 304340); (x-linked; Pettigrew syndrome, MIM# 304340) PMID:19161147 PMID:17617514 | amber, (x-linked; Pettigrew syndrome, MIM# 304340) PMID:23756445
- AP2M1: green, (monoallelic; Intellectual developmental disorder 60 with seizures, MIM#	618587) PMID:31104773
- AP2S1: green, (monoallelic; Neurodevelopmental disorder, MONDO:0700092, AP2S1-related) PMID:31981491 PMID:33057194
- AP3B2: green, (biallelic; Early-onset epileptic encephalopathy with optic atrophy, MIM#617276) PMID:27889060
- AP3D1: amber, (biallelic; Hermansky-Pudlak syndrome 10, MIM# 617050) PMID:30472485
- AP4B1: green, (biallelic; Spastic paraplegia 47, autosomal recessive	MIM#614066) PMID:29193663; (biallelic; Spastic paraplegia 47, autosomal recessive, 614066) PMID:21620353 PMID:22290197; (biallelic; Spastic paraplegia 47, autosomal recessive, MIM# 614066) PMID:21620353 PMID:22290197
- AP4E1: green, (biallelic; Spastic paraplegia 51, autosomal recessive, 613744) PMID:20972249 PMID:21620353
- AP4M1: green, (biallelic; Spastic paraplegia 50, autosomal recessive, 612936) PMID:19559397 PMID:21937992 | amber, (biallelic; Spastic paraplegia 50, autosomal recessive, MIM# 612936) PMID:29473051
- AP4S1: green, (biallelic; developmental delay; Spastic paraplegia 52, autosomal recessive, 614067) PMID:21620353 PMID:25552650
- AP5B1 (adaptor related protein complex 5 subunit beta 1): green, (biallelic; Hereditary macular dystrophy MONDO:0020242, AP-5 complex-related) PMID:40081374
- AP5M1: green, (biallelic; Hereditary macular dystrophy MONDO:0020242, AP-5 complex-related) PMID:40081374
- AP5Z1: green, (biallelic; Disorders of autophagy; hereditary spastic paraplegia MONDO:0019064) PMID:26085577 PMID:29884839; (biallelic; Spastic paraplegia 48, autosomal recessive, MIM#	613647) PMID:26085577 | red, (biallelic; AP5Z1-related neuropathy; hereditary spastic paraplegia 48, MONDO:0013342) PMID:27606357 PMID:26085577
- APC2: green, (biallelic; Cortical dysplasia, complex, with other brain malformations 10, MIM#618677) PMID:31585108
- APOA1 (apolipoprotein A1): green, (monoallelic; Amyloidosis, 3 or more types	105200; Renal failure, Axonal sensory-motor neuropathy, amyloid nephropathy)
- APOE: amber, (monoallelic; Alzheimer disease 2, MIM# 104310)
- APOO: amber, (x-linked; Mitochondrial disease, MONDO:0044970, APOO-related; Developmental delay) PMID:32439808 PMID:37649161
- APP: green, (monoallelic; early-onset autosomal dominant Alzheimer disease MONDO:0015140) PMID:36845656; (monoallelic; Alzheimer disease MONDO:0007088) PMID:20301340 PMID:1671712 | amber, (monoallelic; Alzheimer disease 1, familial, MIM# 104300)
- APTX: green, (biallelic; Ataxia-oculomotor apraxia type 1; Dystonia) PMID:15876520; (biallelic; Ataxia, early-onset, with oculomotor apraxia and hypoalbuminemia MIM#208920) PMID:30986824 PMID:26256098; (biallelic; Ataxia, early-onset, with oculomotor apraxia and hypoalbuminaemia MIM#208920) PMID:30986824 PMID:26256098; (biallelic; Ataxia, early-onset, with oculomotor apraxia and hypoalbuminemia (MIM#208920)) PMID:11586299
- AQP4: amber, (biallelic; Megalencephalic leukoencephalopathy with subcortical cysts 4, remitting MIM#620448); (biallelic; Megalencephalic leukoencephalopathy with subcortical cysts 4, remitting MIM#620448) PMID:37143309
- ARF1 (ARF GTPase 1): green, (monoallelic; Periventricular nodular heterotopia 8, MIM# 618185) PMID:28868155 PMID:34353862
- ARF3: green, (monoallelic; Neurodevelopmental disorder (MONDO:0700092), ARF3-related; Global developmental delay) PMID:34346499 PMID:36369169
- ARFGEF1: green, (monoallelic; Developmental delay, impaired speech, and behavioral abnormalities, MIM# 619964) PMID:34113008
- ARFGEF2: green, (biallelic; Periventricular heterotopia with microcephaly (MIM#608097)) PMID:25160555 PMID:26126837
- ARFGEF3: amber, (monoallelic; Dystonia, MONDO:0044807, ARFGEF3-related)
- ARG1 (arginase 1): green, (biallelic; Argininemia, 207800) PMID:2365823 PMID:29726057; (biallelic; Progressive spastic tetraplegia; Argininaemia, 207800) PMID:29726057; (biallelic; Argininemia MIM#207800; Urea cycle disorders and inherited hyperammonaemias) PMID:2365823 PMID:1598908
